# adrenal cortex formation

Organism: Canis lupus familiaris
Source: Gene Ontology annotations
Aspect: biological process
Evidence codes: IEA electronic annotation

The process that gives rise to the adrenal cortex. This process pertains to the initial formation of a structure from unspecified parts. The adrenogonadal primordium from which the adrenal cortex is formed derives from a condensation of coelomic epithelial cells (the urogenital ridge; the same structure from which gonads and kidney also originate).

Genes annotated directly (1):
- CITED2 (Cbp/p300 interacting transactivator with Glu/Asp rich carboxy-terminal domain 2): involved in, IEA

Identifier: GO:0035802
Synonyms: adrenal gland cortex formation
Parent terms: is a anatomical structure formation involved in morphogenesis; part of adrenal cortex development
